Organism: Sus scrofa
Source: Gene Ontology annotations
Aspect: biological process
Evidence codes: IBA biological aspect of ancestor

Genes annotated directly (1):
- ZCCHC7 (zinc finger CCHC-type containing 7): involved in, IBA

GO term: nuclear polyadenylation-dependent CUT catabolic process
The chemical reactions and pathways occurring in the nucleus and resulting in the breakdown of a cryptic unstable transcript (CUT), initiated by the enzymatic addition of a sequence of adenylyl residues (polyadenylation) at the 3' end the target CUT.
Identifier: GO:0071039
Parent terms: is a nuclear RNA surveillance; is a CUT catabolic process
